Organism: Homo sapiens
Source: Rat Genome Database disease ontology annotations
Evidence codes: ISO sequence orthology

Genes annotated directly (3):
- CCR2 (C-C motif chemokine receptor 2): ISO PMID:17284325
- CD4 (CD4 molecule): treatment, ISO PMID:1828009
- IL27 (interleukin 27): exacerbates, ISO PMID:32307922

Further genes annotated to more specific terms (3):
- AFG3L2 (AFG3 like matrix AAA peptidase subunit 2)
- GSTM1 (glutathione S-transferase mu 1)
- SLC26A3 (solute carrier family 26 member 3)

Disease: sialadenitis
A salivary gland disease that is characterized as an infection of the salivary glands.
Identifier: DOID:10303
Synonyms: chronic sialadenitides; Chronic Sialadenitis; irradiation-induced sialadenitides; Irradiation Induced Sialadenitis; Salivary Gland Adenitides; Salivary Gland Adenitis
Parent terms: is a salivary gland disease
Child terms with annotated genes: parotitis (3)
